Organism: Mus musculus
Source: Gene Ontology annotations
Aspect: molecular function
Evidence codes: IBA biological aspect of ancestor; IEA electronic annotation; ISO sequence orthology; ISS sequence or structural similarity

Genes annotated directly (11):
- Anapc11 (anaphase promoting complex subunit 11): enables, IEA; ISO; IBA
- Asb2 (ankyrin repeat and SOCS box-containing 2): enables, ISS; IEA; ISO
- Gmcl1 (germ cell-less, spermatogenesis associated 1): enables, ISO
- Kctd17 (potassium channel tetramerisation domain containing 17): enables, IBA; ISO
- Kctd2 (potassium channel tetramerisation domain containing 2): enables, IBA
- Kctd21 (potassium channel tetramerisation domain containing 21): enables, IBA; ISO
- Kctd5 (potassium channel tetramerisation domain containing 5): enables, IBA
- Kctd9 (potassium channel tetramerisation domain containing 9): enables, ISS; ISO
- Rbx1 (ring-box 1): enables, ISO; IBA; IEA
- Rnf7 (ring finger protein 7): enables, ISO; IBA
- Rnf7l (ring finger protein 7 like): enables, IBA

Genes annotated directly: enables, IBA; IEA; ISO (4):
- Klhl36 (kelch-like 36)
- Ccdc22 (coiled-coil domain containing 22)
- Skp1 (S-phase kinase-associated protein 1)
- Kctd6 (potassium channel tetramerisation domain containing 6)

Genes annotated directly: enables, IEA; ISO (6):
Klhl21, Ddb1, Prkn, Klhl3, Btbd1, Klhl9

Genes annotated directly: enables, ISS; IBA; IEA; ISO (5):
- Dcun1d1
- Dcun1d2
- Dcun1d3
- Dcun1d5
- Dcun1d4

GO term: cullin family protein binding
Binding to a member of the cullin family, hydrophobic proteins that act as scaffolds for ubiquitin ligases (E3).
Identifier: GO:0097602
Parent terms: is a protein binding
